Organism: Drosophila melanogaster
Source: Alliance of Genome Resources disease annotations
Evidence codes: IEA electronic annotation

Associated genes (8):
- CG33958 (uncharacterized protein): implicated via orthology, IEA based on GUCY2C (Hsa)
- Nos (Nitric oxide synthase): marker via orthology, IEA based on Nos3 (Rno)
- GlyT (Glycine transporter): implicated via orthology, IEA based on SLC6A14 (Hsa)
- Ho (Heme oxygenase): marker via orthology, IEA based on Hmox1 (Rno)
- Gyc32E (Guanylyl cyclase at 32E): implicated via orthology, IEA based on GUCY2C (Hsa)
- Gyc76C (Guanylyl cyclase at 76C): implicated via orthology, IEA based on GUCY2C (Hsa)
- CG42637 (uncharacterized protein): implicated via orthology, IEA based on GUCY2C (Hsa)
- CG10738 (uncharacterized protein): implicated via orthology, IEA based on GUCY2C (Hsa)

Further genes annotated to more specific terms (10):
sqh, Egfr, Nup35, sty, Pten, mAChR-A, zip, RnrS, C15, cher

Disease: ileus
A condition caused by the lack of intestinal PERISTALSIS or INTESTINAL MOTILITY without any mechanical obstruction. This interference of the flow of INTESTINAL CONTENTS often leads to INTESTINAL OBSTRUCTION. Ileus may be classified into postoperative, inflammatory, metabolic, neurogenic, and drug-induced.
Identifier: DOID:8440
Synonyms: ileus of intestine
Parent terms: is a intestinal obstruction
Child terms with annotated genes: intestinal pseudo-obstruction (10)
